Gene set: Palmoplantar Keratoderma
Species: Homo sapiens
Database: Harmonizome dataset DisGeNET Gene-Disease Associations
Link: https://www.disgenet.org/browser/0/1/0/C1833030
Set type: disease
Association: gene-disease associations curated from genetic association studies
Measurement: genetic association by data aggregation from genome-wide association and other genetic association studies

Genes (16):
CYGB, ADAM17, KRT9, KRT6C, DSP, TRPV3, GJA1, MBTPS2, AQP5, AREG, RHBDF2, KRT16, KRT1, KANK2, EVPL, DSC2
